Gitelman syndrome
Drosophila melanogaster, Alliance of Genome Resources disease annotations

A renal tubular transport disease that is has material basis in mutations in genes that produce proteins involved in the kidneys' reabsorption of salt (sodium chloride or NaCl) from urine back into the bloodstream, thus impairing the kidneys' ability to reabsorb salt, leading to the loss of excess salt in the urine (salt wasting).

Identifier: DOID:0050450
Synonyms: familial hypokalemia hypomagnesemia; Gitelman's syndrome; GTLMNS; potassium and magnesium depletion; primary renotubular, hypokalemia-hypomagnesemia with hypocalciuria; SLC12A3-related condition
Parent terms: is a autosomal recessive disease; is a syndrome; is a renal tubular transport disease
Evidence codes: IEA electronic annotation

Associated genes (5):
- NKCC (sodium potassium chloride cotransporter): implicated via orthology, IEA based on SLC12A3 (Hsa), Slc12a3 (Mmu)
- Ncc69 (sodium chloride cotransporter 69): implicated via orthology, IEA based on SLC12A3 (Hsa), Slc12a3 (Mmu)
- ClC-a (Chloride channel-a): implicated via orthology, IEA based on CLCNKB (Hsa)
- Wnk (Wnk kinase): implicated via orthology, IEA based on Wnk4 (Mmu)
- fray (frayed): implicated via orthology, IEA based on Stk39 (Mmu)
